Organism: Homo sapiens
Source: Harmonizome dataset HMDB Metabolites of Enzymes
Set type: metabolite
Association: protein-metabolite associations by manual literature curation
Measurement: association by literature curation

Genes (34):
CETP, LIPA, APOC3, CPT1A, MOGAT1, APOA5, PNLIPRP2, MOGAT2, MGLL, APOE, APOB, PNPLA4, CES1, LIPE, CD36, CPT2, PNPLA3, MTTP, LPL, SLC27A1, MOGAT3, DGAT2, CEL, PNLIPRP1, PNLIP,
APOA1, CPT1B, LIPC, LIPG, PLB1, DGAT1, P4HB, LIPF, APOA4

Gene set: TG(24:1(15Z)/18:4(6Z,9Z,12Z,15Z)/18:3(6Z,9Z,12Z))
Link: http://www.hmdb.ca/metabolites/HMDB52303
